Disease: Congenital kyphosis
Species: Homo sapiens
Database: DisGeNET, all sources
UMLS: C0265673
Class: Congenital Abnormality

Score below 0.1, mostly text-mined (54):
- SMS (spermine synthase)
- RSS
- DMD (dystrophin)
- LGALS1 (galectin 1)
- PARP1 (poly(ADP-ribose) polymerase 1)
- ALDH2 (aldehyde dehydrogenase 2 family member)
- BMP2 (bone morphogenetic protein 2)
- CALR (calreticulin)
- CAPG (capping actin protein, gelsolin like)
- CD6 (CD6 molecule)
- CD38 (CD38 molecule)
- CRP (C-reactive protein)
- CD55 (CD55 molecule (Cromer blood group))
- DAO (D-amino acid oxidase)
- EPHA2 (EPH receptor A2)
- EPHB2 (EPH receptor B2)
- FBN1 (fibrillin 1)
- FGFR3 (fibroblast growth factor receptor 3)
- FHL1 (four and a half LIM domains 1)
- HLA-B (major histocompatibility complex, class I, B)
- IDUA (alpha-L-iduronidase)
- IGFBP7 (insulin like growth factor binding protein 7)
- IL6 (interleukin 6)
- LBP (lipopolysaccharide binding protein)
- SMAD3 (SMAD family member 3)
- CD46 (CD46 molecule)
- PCNA (proliferating cell nuclear antigen)
- PGR (progesterone receptor)
- PLAT (plasminogen activator, tissue type)
- MAPK1 (mitogen-activated protein kinase 1)
- RPS27 (ribosomal protein S27)
- SFPQ (splicing factor proline and glutamine rich)
- SHOX (SHOX homeobox)
- TRIM21 (tripartite motif containing 21)
- MAP3K7 (mitogen-activated protein kinase kinase kinase 7)
- THBS1 (thrombospondin 1)
- CLEC3B (C-type lectin domain family 3 member B)
- TSC2 (TSC complex subunit 2)
- TTK (TTK protein kinase)
- UTRN (utrophin)
- BEST1 (bestrophin 1)
- UBL4A (ubiquitin like 4A)
- DYSF (dysferlin)
- PKD2L1 (polycystin 2 like 1, transient receptor potential cation channel)
- CTPP
- ASF1A (anti-silencing function 1A histone chaperone)
- APH1A (aph-1A gamma-secretase subunit)
- BBX (BBX high mobility group box domain containing)
- CHPT1 (choline phosphotransferase 1)
- SEMA6A (semaphorin 6A)
- NCOA5 (nuclear receptor coactivator 5)
- ASPSCR1 (ASPSCR1 tether for SLC2A4, UBX domain containing)
- DHDDS (dehydrodolichyl diphosphate synthase subunit)
- MPEG1 (macrophage expressed 1)
